Organism: Mus musculus
Source: Gene Ontology annotations
Aspect: biological process
Evidence codes: IBA biological aspect of ancestor; IEA electronic annotation; IGI genetic interaction; IMP mutant phenotype; ISO sequence orthology; ISS sequence or structural similarity

Genes annotated directly (15):
- Limd1 (LIM domains containing 1): acts upstream of or within, ISO
- Lsm4 (LSM4 homolog, U6 small nuclear RNA and mRNA degradation associated): involved in, IBA
- Lsm14a: involved in, ISS; IBA; IEA; ISO
- Cnot7 (CCR4-NOT transcription complex, subunit 7): acts upstream of or within, IGI with Noct PMID:18625844
- Ago2 (argonaute RISC catalytic subunit 2): involved in, IEA; ISO
- Edc3 (enhancer of mRNA decapping 3): involved in, IBA
- Tnrc6a (trinucleotide repeat containing 6a): acts upstream of or within, ISO | involved in, IEA; ISO
- Rc3h1 (RING CCCH (C3H) domains 1): involved in, IMP PMID:20639877
- Noct (nocturnin): acts upstream of or within, IGI with Cnot7 PMID:18625844
- Atxn2 (ataxin 2): involved in, ISO
- Patl1 (protein associated with topoisomerase II homolog 1 (yeast)): involved in, ISS; IBA; IEA; ISO
- Patl2 (protein associated with topoisomerase II homolog 2 (yeast)): involved in, IBA
- Eif4enif1 (eukaryotic translation initiation factor 4E nuclear import factor 1): involved in, ISS; IEA; ISO
- Ddx6 (DEAD-box helicase 6): acts upstream of or within, ISO PMID:20826699 | involved in, ISS; IBA; ISO
- Dync1h1 (dynein cytoplasmic 1 heavy chain 1): involved in, IMP PMID:19825938

GO term: P-body assembly
The aggregation, arrangement and bonding together of proteins and RNA molecules to form a cytoplasmic mRNA processing body.
Identifier: GO:0033962
Synonyms: cytoplasmic mRNA processing body assembly; P body assembly
Parent terms: is a membraneless organelle assembly
